Organism: Homo sapiens
Source: Enrichr library DSigDB
Set type: genes related to a drug: targets, kinase assay hits, perturbation signatures and literature links
Resource: http://tanlab.ucdenver.edu/DSigDB/DSigDBv1.0/

Genes (21):
- BIRC5 (baculoviral IAP repeat containing 5)
- CASP3 (caspase 3)
- CASP9 (caspase 9)
- CDK2 (cyclin dependent kinase 2)
- CDKN1A (cyclin dependent kinase inhibitor 1A)
- CDKN2A (cyclin dependent kinase inhibitor 2A)
- CSK (C-terminal Src kinase)
- CYP1A2 (cytochrome P450 family 1 subfamily A member 2)
- CYP2C9 (cytochrome P450 family 2 subfamily C member 9)
- CYP3A4 (cytochrome P450 family 3 subfamily A member 4)
- DYRK1A (dual specificity tyrosine phosphorylation regulated kinase 1A)
- GSK3B (glycogen synthase kinase 3 beta)
- HIF1A (hypoxia inducible factor 1 subunit alpha)
- HSD17B10 (hydroxysteroid 17-beta dehydrogenase 10)
- LCK (LCK proto-oncogene, Src family tyrosine kinase)
- MAPK1 (mitogen-activated protein kinase 1)
- MDM2 (MDM2 proto-oncogene)
- RPS6KA1 (ribosomal protein S6 kinase A1)
- STAT6 (signal transducer and activator of transcription 6)
- TDP1 (tyrosyl-DNA phosphodiesterase 1)
- TP53 (tumor protein p53)

Gene set: purvalanol A CTD 00004150
